Organism: Homo sapiens
Source: ChEA3 tissue library, upper GI
Content: genes co-expressed with the factor in samples of this tissue

Co-expressed genes (300):
ACSL1, BP-2168N6.3, RP11-603J24.7, RP11-366M4.15, HELT, HINT1P1, TTR, CLUHP4, TSEN15P1, UCN3, TMIGD1, DEPP1, SLC38A8, RP11-211A18.1, RPL21P66, RPS20P5, RPL23AP89, RP11-170N16.1, RPL12P25, JTBP1, TIMM8AP1, CCL19, CTA-242H14.1, ARHGEF39, AC019129.1,
SIGLEC15, AC006548.19, C12orf42, BTG2, RP11-1264N5.1, INSM1, IGFBPL1, NKX2-2, CTD-2267D19.4, RP11-69M1.4, LINGO2, C1orf105, ABCC11, HEPACAM2, HNRNPA1P76, SLC35F3, EGF, RP11-1070A24.1, C12orf75, RFX6, HSPA6, NEUROD1, MORF4L1P1, NPHP4, KCTD16,
BTBD17, ADCY1, PRKCG, AC105402.3, GPRIN1, GPR160, GHRL, SOX4, RPL34P33, DNAJA4, PGAM2, RAB39A, SYT7, PPP4R4, NEUROD4, RP11-438J1.1, RP11-481K16.2, SPRY2, CLU, RP11-19N8.2, KLF6, ALDH1A1, EGR4, RP4-620F22.3, HRH3,
DYNC1I1, MRM1, PPP1R1A, BFSP1, VWA5B2, BHMT, PNPT1P1, PRR36, POU3F2, FBXO2, RP4-814D15.2, PABIR3, SSTR3, CFC1, RPS16P8, PCLO, SNAP91, KRT8P30, AARS2, LL0XNC01-116E7.1, ASAH1, EEF1A1P15, XXBAC-B444P24.10, YPEL5, AP000350.6,
SDHAF2, ISL1, RPS26P15, SNPH, CRHBP, APBA1, ARX, SEC11C, RP3-520B18.1, C16orf86, CTD-2666L21.3, RPL39P34, FSD1, MSI1, NR4A3, FNDC9, RP11-368J21.3, DNAJC12, RNF8, CPB2, CRMP1, TBL1X, PCSK1N, CH17-472G23.4, RP1-179P9.3,
TSPYL2, TSPAN16, S1PR3, SCN3B, SMC1B, HOXB8, SEZ6L, DSTNP1, KCNQ5, CLCNKA, CXXC5, RP11-289K10.1, SLC2A11, MARCKSL1, VSTM2L, NFE2L3P1, MBLAC1, ECI1, CAMK2N2, RPL7L1P10, TMEM179, RP11-111F16.2, NDUFAB1, PTPN20, NNAT,
CNNM1, DLX6, RBM11, LY6H, TRAPPC4, UNC79, DIRAS2, PAK5, HMGN2P17, AC073410.1, RP1-179N16.3, TMEM38A, SLC24A5, KRT40, USP50, CLCN4, PANX1, ERC2, TEX22, RP11-196G11.1, DSCAM, PLEKHB1, AC007790.4, ECEL1P2, SCN3A,
MTCYBP28, RP11-677N16.1, SHISA4, GPR18, GRK3, TRIM46, MT1F, FIMP1, TAAR3P, PAPSS1, SCG2, CUTA, QDPR, CHL1, MOB1B, PCDHA11, STMN2, RPL21P38, NPM1P2, RP11-108B14.4, IP6K2, MTCO1P42, INA, CTDNEP1, SLC68A1,
JAKMIP2, PTPN21, CNOT3, RPS7P6, DDX25, MBD4, HCN2, RINL, CDK5R1, IRX5, TCEAL3, C12orf76, ZBED5, ZNF844, FBP1, FARSA, C19orf73, FOXA2, PRR22, SYT4, RP11-466H18.1, AUH, RPL7AP60, ALKBH7, STMN1,
PKIA, KLHDC2, HSPA8P5, MYH16, SCAMP5, TCF24, CTD-2207O23.12, GPANK1, PDZD4, SYT11, ARPC4, SSBP3, STX1A, COX6B1, GPR27, ALK, NSG1, ABCC8, LVRN, PGBDF, ACOT7, STMN4, RELL2, CORO2B, PLCXD2,
BBS7, SGSM1, SLIT1, GAP43, CXXC4, ODC1, ZNF792, CHGB, EML5, NUDT14, CASQ1, IL34, GRIA2, FRG2C, PELO, DMRTC1B, ANKRD29, ATF3, RP5-862P8.2, CAMK2N1, FGFBP2, NPC1L1, ELAVL3, ATP2B3, TCEAL2,
CBLN1, TEX21P, PHOX2A, NOL4, CPNE8, RP11-548H18.2, PLXNA4, RP11-44D5.1, PPM1E, PCDHA7, PPP2CB, SLC18A3, PDE8B, TMEM59L, CPE, DNALI1, TRIM27, CHST1, AC073072.7, RP11-680H20.1, PNMA2, NUDT2, NUDT10, ZNF704, CCBE1

Transcription factor: NPAS4 (neuronal PAS domain protein 4)
